Organism: Sus scrofa
Source: Gene Ontology annotations
Aspect: cellular component
Evidence codes: IBA biological aspect of ancestor; IEA electronic annotation

Genes annotated directly (4):
- BRIP1 (BRCA1 interacting helicase 1): part of, IEA
- BRCA1 (BRCA1 DNA repair associated): part of, IBA; IEA
- TOPBP1 (DNA topoisomerase II binding protein 1): part of, IBA; IEA
- BARD1 (BRCA1 associated RING domain 1): part of, IBA; IEA

GO term: BRCA1-B complex
A protein complex that contains the BRCA1-BARD1 heterodimer, BACH1 and TopBP1, and binds to DNA during S phase at DNA damage sites.
Identifier: GO:0070532
Parent terms: is a nuclear protein-containing complex
